GO term: regulation of extrinsic apoptotic signaling pathway via death domain receptors
Species: Homo sapiens
Database: Gene Ontology annotations
Description: Any process that modulates the frequency, rate or extent of extrinsic apoptotic signaling pathway via death domain receptors.
Identifier: GO:1902041
Parent terms: is a regulation of extrinsic apoptotic signaling pathway
Regulates: regulates extrinsic apoptotic signaling pathway via death domain receptors
Child terms with annotated genes: negative regulation of extrinsic apoptotic signaling pathway via death domain receptors (28); positive regulation of extrinsic apoptotic signaling pathway via death domain receptors (4); regulation of TRAIL-activated apoptotic signaling pathway (4)
Aspect: biological process
Evidence codes: IDA direct assay; IMP mutant phenotype

Genes annotated directly (6):
- MADD (MAP kinase activating death domain): involved in, IMP PMID:9115275
- LGALS3 (galectin 3): involved in, IMP (occurs in T cell) PMID:8692888
- TMC8 (transmembrane channel like 8): involved in, IDA PMID:23429285
- SP100 (SP100 nuclear body protein): involved in, IMP PMID:17245429
- STX4 (syntaxin 4): involved in, IMP PMID:20956541
- FEM1B (fem-1 homolog B): involved in, IMP PMID:10542291

Further genes annotated to more specific terms (32):
- HMOX1 (heme oxygenase 1)
- MIR221 (microRNA 221)
- TNFAIP3 (TNF alpha induced protein 3)
- GRINA (glutamate ionotropic receptor NMDA type subunit associated protein 1)
- RFFL (ring finger and FYVE like domain containing E3 ubiquitin protein ligase)
- TMBIM1 (transmembrane BAX inhibitor motif containing 1)
- FGG (fibrinogen gamma chain)
- ICAM1 (intercellular adhesion molecule 1)
- FAIM2 (Fas apoptotic inhibitory molecule 2)
- SFRP1 (secreted frizzled related protein 1)
- SCRT2 (scratch family transcriptional repressor 2)
- GPX1 (glutathione peroxidase 1)
- MIR222 (microRNA 222)
- CFLAR (CASP8 and FADD like apoptosis regulator)
- PMAIP1 (phorbol-12-myristate-13-acetate-induced protein 1)
- THBS1 (thrombospondin 1)
- DDX3X (DEAD-box helicase 3 X-linked)
- NOS3 (nitric oxide synthase 3)
- SFRP2 (secreted frizzled related protein 2)
- PEA15 (proliferation and apoptosis adaptor protein 15)
- BRCA1 (BRCA1 DNA repair associated)
- SERPINE1 (serpin family E member 1)
- FGB (fibrinogen beta chain)
- ARHGEF2 (Rho/Rac guanine nucleotide exchange factor 2)
- RNF34 (ring finger protein 34)
- GSK3B (glycogen synthase kinase 3 beta)
- FGA (fibrinogen alpha chain)
- BMP5 (bone morphogenetic protein 5)
- FAIM (Fas apoptotic inhibitory molecule)
- BCL2L1 (BCL2 like 1)
- PARK7 (Parkinsonism associated deglycase)
- ATF3 (activating transcription factor 3)
